Organism: Homo sapiens
Source: miEAA, miRWalk GO mature

microRNAs (8):
- hsa-miR-324-3p
- hsa-miR-484
- hsa-miR-324-5p
- hsa-miR-34a-5p
- hsa-miR-16-5p
- hsa-miR-17-5p
- hsa-miR-106b-5p
- hsa-miR-149-5p

microRNA set: GO0035519 protein k29 linked ubiquitination
